MGI Mammalian Phenotype Level 4 2024
Organism: Mus musculus
Source: Enrichr
Each entry lists genes associated with a phenotype.

G6pdx, Nlgn3, Bcl11a, Tfr2, Agtr1a, Cyp1a1, Ahsp, Senp1 (Abnormal Hemoglobin Content MP:0005563)
Rgs18, Agbl4, Itga2b, Tspan18, Gata1, Ccr3 (Abnormal Hemostasis MP:0009676)
Lefty2, Dnah11, Fut8, Lefty1, Chtop, Pitx2 (Abnormal Hepatic Portal Vein Morphology MP:0010668)
Abcb4, Acvrl1, Pkhd1, Socs2, Arg1, Map3k14, B9d1, Relb (Abnormal Hepatobiliary System Morphology MP:0002138)
Abcg8, Abcb4, Aldh1a1, Slc22a1, Nr1h3, Malrd1, Fabp1 (Abnormal Hepatobiliary System Physiology MP:0002139)
Emx2, Klf7, Nfib, Itsn1, Plp1, Mapk8ip3, Cers2 (Abnormal Hippocampal Fimbria Morphology MP:0003005)
Mecp2, Reln, Dab1, Agtr2, Man2b1, Sox11 (Abnormal Hippocampus CA2 Region Morphology MP:0008265)
Zbtb18, Reln, Apc2, Psap, Kmt2d, Agt, Neurod1 (Abnormal Hippocampus Granule Cell Layer MP:0008285)
Cav1, Col11a1, Flnb, Pth1r, Nid2, Fgfr3, Hoxc10 (Abnormal Hyaline Cartilage Morphology MP:0006429)
Satb2, Sh3pxd2a, Tnfsf11, MORC2, Chtop, Nkx3-2 (Abnormal Hyoid Bone Body Morphology MP:0009917)
Dlx5, Pax9, Six1, Hoxa3, Ssr2, Mafb (Abnormal Hyoid Bone Greater Horn Morphology MP:0009913)
Fcgr2b, Il10, Fas, Sell, Ccrl2, Tax1bp1, Ltc4s (Abnormal Hypersensitivity Reaction MP:0002148)
Ighm, Cd79b, Spib, Flt3l, Tdp2, Blnk (Abnormal Immature B Cell Morphology MP:0005022)
F8, Adgre1, Rnf128, Ifng, Gpa33, Mcph1, MIR146A (Abnormal Immune Tolerance MP:0005000)
Polb, Bcl11a, Pax5, Prkdc, Poll, Tcf3, Rag1 (Abnormal Immunoglobulin Heavy Chain V(D)J Recombination MP:0008760)
Dlx2, Emx2, Prrx1, Fgfr1, Hoxa2, Gdf6 (Abnormal Incudostapedial Joint Morphology MP:0030108)
Fkrp, Gbx2, Tal2, Unc5c, Otx2, Wnt1, Pomgnt1, Gli3 (Abnormal Inferior Colliculus Morphology MP:0000776)
Epha6, Tmem59, Cntnap2, Grm5, Il6, Kcnab1, Slc17a7, Drd1 (Abnormal Inhibitory Learning MP:0020340)
Gabrb3, Gjd2, Gabbr2, Sst, Gabbr1, Slc32a1, Prnp, Gria4 (Abnormal Inhibitory Postsynaptic Potential MP:0002911)
Prrt2, Ptprt, Ncoa7, Clstn2, Susd4, Snap91, Zdhhc3 (Abnormal Inhibitory Synapse Morphology MP:0020358)
Zeb1, Nfix, Kcnq1, Kmt2d, Fgf10, Six1 (Abnormal Inner Ear Canal Morphology MP:0002729)
Pax8, P2rx2, Slc17a8, Cacna1d, Bsn, Otof, Nptn (Abnormal Inner Hair Cell Synaptic Ribbon Morphology MP:0004562)
Ghrhr, Il1b, Mex3c, Socs2, Arid1b, Slc38a3, St3gal4 (Abnormal Insulin-Like Growth Factor I Level MP:0008831)
Fgr, Clec4d, Ptger1, Nfatc1, Fcer1g, Ifnar1 (Abnormal Interferon-Gamma Secretion MP:0008559)
Kctd10, Otulin, Rpgrip1l, Hoxa1, Dll4, Foxo1 (Abnormal Internal Carotid Artery Morphology MP:0012730)
Hspg2, Xk, Cfap276, Prx, Mme, Epb41l3 (Abnormal Internode Morphology MP:0010738)
Cdkn1c, Npr3, Ap1s2, Twist2, Nbea, Lipa (Abnormal Interscapular Fat Pad Morphology MP:0006320)
Epo, Ryr1, Myl2, Sall4, Jarid2, Epor, Fgfr2 (Abnormal Interventricular Groove Morphology MP:0004032)
Tcf7l2, Usp22, Myc, Sav1, Cbfa2t2, Neurod1 (Abnormal Intestinal Enteroendocrine Cell Morphology MP:0010802)
Ret, Clmp, Kif26a, Psap, Aebp2, Slc6a4, Nkx2-3, Prkg1 (Abnormal Intestinal Peristalsis MP:0003289)
Inpp5d, Clmp, Igsf3, Nup35, Igf2bp1, Htr2a (Abnormal Intestinal Smooth Muscle Morphology MP:0008802)
Npat, Fut8, Actn4, Clmp, Col4a2, H13, Rpgrip1l, MORC2 (Abnormal Intestine Placement MP:0014023)
Lats2, Sypl1, Dym, Plod3, Atg7, Chmp5, Aatf (Abnormal Intracellular Organelle Morphology MP:0014239)
Col18a1, Trpm3, Foxc2, Foxc1, Gpr143, Lyst (Abnormal Iris Pigment Epithelium MP:0005199)
Col1a1, Comp, Smpd3, Eya1, Sox9, Tent5a, Fgfr2 (Abnormal Ischium Morphology MP:0004507)
Agtr1a, Bdkrb2, Clcnka, REN, Umod, Nr3c2, Agt (Abnormal Juxtaglomerular Apparatus Morphology MP:0002829)
Ace, Foxc1, Nphs2, Apoe, Fam20a, Slc2a10, Vegfa (Abnormal Kidney Arterial Blood Vessel Morphology MP:0011309)
Fgf7, Col4a1, Hsd17b2, Foxi1, Ank3, Wnt9b (Abnormal Kidney Collecting Duct Epithelium Morphology MP:0011843)
Crb3, Smad3, Galc, Pkd1, Pkhd1, Atmin, Arsg, Lzts2 (Abnormal Kidney Epithelium Morphology MP:0004967)
Fgf7, Akr1b1, Arsk, Sdc4, Fgf10, Agt (Abnormal Kidney Inner Medulla Morphology MP:0011333)
